# OTUD6B-AS1

Organism: Homo sapiens
Source: Enrichr library lncHUB lncRNA Co-Expression
Set type: genes whose expression correlates most with the named gene across public RNA-seq samples
Resource: https://amp.pharm.mssm.edu/lnchub/

Genes (100):
- ANKRD46 (ankyrin repeat domain 46)
- ANO5 (anoctamin 5)
- ARHGEF9 (Cdc42 guanine nucleotide exchange factor 9)
- ARL6 (ARF like GTPase 6)
- ATAD1 (ATPase family AAA domain containing 1)
- ATP6V1C1 (ATPase H+ transporting V1 subunit C1)
- ATP6V1H (ATPase H+ transporting V1 subunit H)
- B4GAT1 (beta-1,4-glucuronyltransferase 1)
- BEX1 (brain expressed X-linked 1)
- BEX4 (brain expressed X-linked 4)
- BPNT2 (3'(2'), 5'-bisphosphate nucleotidase 2)
- BTBD8 (BTB domain containing 8)
- C18orf32 (chromosome 18 open reading frame 32)
- CCDC121 (coiled-coil domain containing 121)
- CDS2 (CDP-diacylglycerol synthase 2)
- CELF4 (CUGBP Elav-like family member 4)
- CFAP418 (cilia and flagella associated protein 418)
- CHIC1 (cysteine rich hydrophobic domain 1)
- CPEB4 (cytoplasmic polyadenylation element binding protein 4)
- DNAJB14 (DnaJ heat shock protein family (Hsp40) member B14)
- DNAJC27 (DnaJ heat shock protein family (Hsp40) member C27)
- DPY19L4 (dpy-19 like 4)
- DUSP26 (dual specificity phosphatase 26)
- DZIP3 (DAZ interacting zinc finger protein 3)
- EBAG9 (estrogen receptor binding site associated antigen 9)
- EID1 (EP300 interacting inhibitor of differentiation 1)
- EMC2 (ER membrane protein complex subunit 2)
- FAIM2 (Fas apoptotic inhibitory molecule 2)
- FAM171B (family with sequence similarity 171 member B)
- FBXL17 (F-box and leucine rich repeat protein 17)
- GABARAPL2 (GABA type A receptor associated protein like 2)
- GNPDA2 (glucosamine-6-phosphate deaminase 2)
- GPRASP1 (G protein-coupled receptor associated sorting protein 1)
- GPRASP2 (G protein-coupled receptor associated sorting protein 2)
- HACD3 (3-hydroxyacyl-CoA dehydratase 3)
- HDHD2 (haloacid dehalogenase like hydrolase domain containing 2)
- IDS (iduronate 2-sulfatase)
- IGIP (IgA inducing protein)
- IMPA1 (inositol monophosphatase 1)
- ISCA1 (iron-sulfur cluster assembly 1)
- ITFG1 (integrin alpha FG-GAP repeat containing 1)
- KIF3A (kinesin family member 3A)
- KLHDC1 (kelch domain containing 1)
- LMBRD2 (LMBR1 domain containing 2)
- LYRM7 (LYR motif containing 7)
- MICU3 (mitochondrial calcium uptake 3)
- MOSMO (modulator of smoothened)
- NALCN (sodium leak channel, non-selective)
- NAP1L2 (nucleosome assembly protein 1 like 2)
- NAP1L5 (nucleosome assembly protein 1 like 5)
- NBEA (neurobeachin)
- NDFIP1 (Nedd4 family interacting protein 1)
- NDUFA5 (NADH:ubiquinone oxidoreductase subunit A5)
- NECAP1 (NECAP endocytosis associated 1)
- NKIRAS1 (NFKB inhibitor interacting Ras like 1)
- NR1D2 (nuclear receptor subfamily 1 group D member 2)
- OCIAD1 (OCIA domain containing 1)
- OSGIN2 (oxidative stress induced growth inhibitor family member 2)
- OTUD6B (OTU deubiquitinase 6B)
- PAK3 (p21 (RAC1) activated kinase 3)
- PEX2 (peroxisomal biogenesis factor 2)
- PIP4P2 (phosphatidylinositol-4,5-bisphosphate 4-phosphatase 2)
- PJA2 (praja ring finger ubiquitin ligase 2)
- PKIA (cAMP-dependent protein kinase inhibitor alpha)
- PLEKHM3 (pleckstrin homology domain containing M3)
- PPM1L (protein phosphatase, Mg2+/Mn2+ dependent 1L)
- RAB2A (RAB2A, member RAS oncogene family)
- RAB3C (RAB3C, member RAS oncogene family)
- RMDN1 (regulator of microtubule dynamics 1)
- RNF170 (ring finger protein 170)
- RUFY3 (RUN and FYVE domain containing 3)
- RUNDC3A (RUN domain containing 3A)
- SARAF (store-operated calcium entry associated regulatory factor)
- SCAMP1 (secretory carrier membrane protein 1)
- SCAMP5 (secretory carrier membrane protein 5)
- SCAPER (S-phase cyclin A associated protein in the ER)
- SCOC (short coiled-coil protein)
- SERINC1 (serine incorporator 1)
- SGSM1 (small G protein signaling modulator 1)
- SLC30A9 (solute carrier family 30 member 9)
- ST8SIA3 (ST8 alpha-N-acetyl-neuraminide alpha-2,8-sialyltransferase 3)
- SYNJ1 (synaptojanin 1)
- SYP (synaptophysin)
- TERF2IP (TERF2 interacting protein)
- THAP5 (THAP domain containing 5)
- TMEM245 (transmembrane protein 245)
- TRIM23 (tripartite motif containing 23)
- TRIQK (triple QxxK/R motif containing)
- TSPYL4 (TSPY like 4)
- TUB (TUB bipartite transcription factor)
- UBE2W (ubiquitin conjugating enzyme E2 W)
- UMAD1 (UBAP1-MVB12-associated (UMA) domain containing 1)
- UNC80 (unc-80 subunit of NALCN channel complex)
- UQCRB (ubiquinol-cytochrome c reductase binding protein)
- VAMP4 (vesicle associated membrane protein 4)
- WDR17 (WD repeat domain 17)
- ZHX1 (zinc fingers and homeoboxes 1)
- ZMYND11 (zinc finger MYND-type containing 11)
- ZNF25 (zinc finger protein 25)
- ZNF540 (zinc finger protein 540)
